Gata3
Mus musculus (genes given as human orthologs), Harmonizome dataset JASPAR Predicted Mouse Transcription Factor Targets 2025

GATA binding protein 3. This gene encodes a protein which belongs to the GATA family of transcription factors. The protein contains two GATA-type zinc fingers and is an important regulator of T-cell development and plays an important role in endothelial cell biology. Defects in this gene are the cause of hypoparathyroidism with sensorineural deafness and renal dysplasia. [provided by RefSeq, Nov 2009] (NCBI Entrez Gene Database, 2625)

Link: https://ncbi.nlm.nih.gov/gene/14462
Set type: transcription factor
Association: target gene-transcription factor associations predicted using known transcription factor binding site motifs
Measurement: association by computational motif search

Genes (2460):
SYCP3, VN1R5, PRAMEF7, PRL, DEFA6, OR8K3, MRGPRX1, RBMY1D, OR5P2, OR4C15, ALYREF, OR14C36, EIF1AY, SULT2A1, FBXW12, CDC5L, ZNF34, OR5B3, SPIN2B, HSD3B1, OR2AG2, MSANTD5, PRSS2, TAS2R14, RBM12B,
CLDN34, OR4A16, HMOX1, TTC32, CSTA, OR7G2, IFNA7, OR8G5, SSX4B, UPK1A, ZNF429, SERPINA1, UBE2E1, OR5AN1, OR2H1, SPOP, POTEA, SIRPB1, MLANA, S100A9, OR4X2, CWC22, SERPINA3, MNDA, KLRC1,
NLRP9, H2AL3, REG1B, CYP3A5, SPATA31F1, KRT39, NXPH2, CACNG7, OR4F15, OR9I1, LOC107987479, GSDMA, ANGPTL1, MAGEA10, KLK1, CD200R1, VN1R4, OR2A1, OR10A3, OR10G9, ORM2, OR4F17, SERPINB9, ICOSLG, OR2T5,
CYP4F8, AADACL4, CLEC4C, SEMG2, OR4K15, RNASE3, KRTAP4-5, OR5AL1, SPINK9, OR8D1, OR8H3, ADAMTS6, CES2, TMT1A, H2BC13, SLCO1A2, TAS2R10, AOC1, CD209, CATSPERG, OR5AC2, OR5H15, DCAF8L1, PCDHGA11, SERPINB6,
OR4B1, MAGEB6, KLRB1, OAS1, KRTAP4-3, CXCL10, APOL3, UBL4A, KRTAP10-11, ACOT1, OR51F1, SBK3, KRTAP13-3, RPS5, HCN1, FPR2, CES1, NAT8, OR7D4, CLEC2D, RETNLB, BCL2A1, OR7A17, OR4S2, CYCS,
ENTPD8, SLPI, EIF3J, TAS2R13, OR5T3, CALML5, OC90, BPIFA1, LY6S, CD300LF, CHIA, TCF7L2, OR2AJ1, OR8G3, CACNG8, OR51B6, TCP10L, OR52N2, CKS1B, ENO1, RAET1E, PCYT1B, GLYAT, LGALS3, ATAT1,
OR10H2, CCBE1, OR8D4, RGS18, ZNF724, NDN, ZNF274, CRISP3, GPR33, PITRM1, OR5T2, H2AB2, SPINT4, RTTN, HYOU1, ADAM7, ZNF385C, CEP70, RBBP6, TBL3, OR52N4, NTPCR, RTL9, CSTB, ACTRT1,
ZNF233, ZNF892, OR4C11, CMTM2, TNFRSF14, PPP1R11, OR52R1, PRR23B, OR2A14, ATG4A, ATF7IP, PEDS1, CAPZA1, GAL3ST3, SLFN12L, COLEC11, MYOZ3, LIM2, SLC7A13, OR9K2, NAA15, FSBP, WEE2, CES3, HSD11B1,
TTR, CHST4, PDZD2, CTAG1B, OR5K4, AACS, CDHR3, OR5D3, SFTPA2, SCD, NTS, ALPP, OR10G3, KCNIP3, ICE2, OR5V1, UBR3, PPP1R2B, TRIM6-TRIM34, CLEC4E, KHDC1L, SLC6A20, CDH19, SPATA21, GRIA3,
PPP1CB, OR10AG1, LYG1, JRKL, CYP2A7, FAM9B, RGN, SPINK1, MS4A4E, TMPO, ADAM20, CPA4, AGTR1, PSMB10, ZNF780A, OR56A4, HEMGN, TEX35, MPPED2, COL17A1, ESR1, SLC6A4, OR52H1, GRXCR1, GABRA3,
PPT1, DESI2, ATP5MGL, AHCYL2, OR11H4, EPX, OR5D14, NRIP2, TTC8, OR2J2, FBXO16, CLPTM1L, ACAD10, IDI2, PHLDA1, GZMB, CLCC1, CAPN9, C1QTNF1, BDKRB2, FECH, CASP1, SERPINA7, EPS8L1, GJA10,
MBD4, TMEM45A, MORF4L2, YTHDC2, LRGUK, PPIL4, PM20D1, NLRP1, HIPK4, TMED1, SERPINB1, DSG1, IL11RA, PTGES2, CELF2, BRCC3, COQ8A, CPOX, TECRL, PCDHB4, JAKMIP1, OR5AU1, SMIM40, OR10Q1, MGAM,
PZP, COPS4, GJB1, CNBD1, AMBN, ANXA13, GCC2, GSTK1, SCG2, SRI, NONO, SLC22A13, GASK1B, EHD3, CCDC181, CLEC4M, OR5P3, OR5K3, ENKUR, OR5J2, OR11A1, SERPINB5, POLR1A, PTCD3, OR4C16,
TNF, OR56B4, ATG4C, CEACAM20, OR5B12, DDX56, FXYD3, ALKBH4, LRWD1, GKN2, UGT1A7, MMP19, HS3ST2, SPATA6, MS4A12, HAS3, JCHAIN, OR1F1, CLCA4, CCS, ZNF845, PALB2, H2BC15, PNPLA7, EDN1,
CSRNP3, CXCL13, NRSN1, TFEC, SARAF, MRPS14, GCM2, ICMT, D2HGDH, CELF4, OR51E2, OR51C1, ATP12A, CASQ2, CXCR3, VIRMA, KDELR2, ZNF639, RBL2, CWF19L1, TNFSF8, ADAMDEC1, ABCA12, PCDHB13, SIAH3,
CD163L1, OR6C68, ANG, ARR3, RBM45, PATJ, A2M, OR4D10, OR2D2, ERCC5, TXNDC15, SYCN, SERPINF1, GRN, H1-3, PGLYRP4, OR56B1, TSGA10, IL1A, TRDN, OR8B3, PCDHB5, PHF1, CC2D2A, LARP7,
SPMIP9, A1BG, SLC7A8, IL36R, GLIPR1L1, ATAD1, OR4K2, DDX3Y, ANKRD44, DTHD1, OR10X1, GABARAP, SLC22A9, ASIC1, CHEK2, MPEG1, STEEP1, SNX3, CD53, PPP2R5A, SLCO6A1, MMRN2, CCDC27, RRM1, PLEKHG4,
OR14A2, OR2A2, OR2L13, TNFRSF10D, BCL2L15, RAMP3, MOGAT1, MS4A15, CAMK4, A1CF, LIF, EFHB, CD27, SSBP3, APOC1, FPR1, OR10V1, SND1, MATR3, GNG2, ANTXRL, OR2AP1, OR10C1, RDH16, CTLA4,
CREB3L4, CXXC1, ADGRF4, GTF2H4, GOLT1A, SCRT2, TCEAL6, CNOT7, SPATA45, OR7G1, FAM219A, LUZP2, OR10P1, IL38, CD63, NECTIN1, CCL4L2, SMIM45, FAM227B, TNFRSF17, PLN, OLIG3, CHRM3, CYP4F22, PLPPR2,
MAP4K1, DIS3L2, RTF2, MS4A6A, STOX2, DEFB132, DGKD, SLC9A4, CNGA3, OR1Q1, MFAP1, HTR1F, BPIFB6, ZNF711, GARNL3, SAMD7, GSDMC, SPOCK3, HAUS5, CNTNAP1, DPP3, GINM1, FAM90A19, TSPYL2, SFTPC,
PIP5KL1, TMPRSS4, DGKA, DCT, ZNF212, IFT56, PPP1R18, SDR42E1, SCAF1, GSK3B, GAPDH, ZNF207, DSPP, NOL6, GML, PRPS1L1, BGLAP, H4C15, OR5M11, MICA, CISH, IFT57, DNAH14, CFAP276, OR5D16,
OR2A5, WDR12, FLRT2, TMEM100, TMEM47, RPL13A, OR2A25, DEFB128, TARP, LEAP2, NTNG2, NKX2-6, DYNC1I1, ZNF420, TSHB, PCDH9, NR1H4, CLEC10A, ELL3, SV2A, PDCD4, CYP4F2, RCSD1, TFPI2, DHRS4L2,
TAC4, PGLYRP3, SERTM2, DKKL1, ALDH18A1, TRHR, LRIG1, ADPGK, PPP4R3C, HDHD3, E2F6, CFH, EFCAB11, TDP1, NUP93, ST6GALNAC1, UBAP1, PAFAH1B3, CHFR, CD34, RTL4, ZNRF1, ALAS2, KCNK16, RNASE1,
GALNTL6, OR51G1, BUB3, SH3KBP1, TM4SF1, ABI3BP, SNAPC1, ERMARD, SETD6, ARPP21, DYNLT1, DORIP1, GPR176, ANKUB1, OR7G3, H3Y2, IZUMO3, POC5, EDDM3B, MAP3K19, SPACDR, UROD, LMAN1L, NXNL1, HDAC9,
NWD1, SLC52A3, IWS1, THNSL1, PCDHB3, DPEP2, GPC6, PIGB, FAM229B, TUBE1, PCMTD2, SPART, COL14A1, MMP14, TLCD3B, TNS4, POSTN, SSRP1, NCAPH, NPFF, SPA17, HBQ1, FRA10AC1, UPB1, AP2A1,
EEF1AKMT2, PPP3CA, KLF18, MAP3K20, LRRC34, MDFIC2, ISCA1, FN3K, ARHGAP36, IQCF1, RGL4, SLC8A1, COLGALT2, NFIB, HRK, OR52A5, ADHFE1, LACTB, SCRT1, KRT72, MEPE, PPM1K, DLC1, AMOTL2, TSPAN33,
TMEM38B, GPR171, CKMT2, KCNJ13, DHX35, IL31RA, CHRDL2, UGT1A3, GSR, FABP7, TEX13B, PMEL, DMBT1, ECHDC1, EFNA2, VPS13B, GSTT2, SDC2, CARNS1, CCDC87, RADX, NTRK2, ARHGAP29, CD28, SLC25A5,
SNRPN, NICN1, OR51S1, LHFPL5, SDR42E2, ITK, OR52E6, MYH8, SRFBP1, PPFIA4, THAP2, HIP1R, MYLIP, RBM47, CSRP1, RPP25, STRN4, ZBED6, ZC3H11C, ARHGAP10, IQUB, SLAMF9, FSCN3, MREG, SH3BGRL,
OR4C12, KNG1, TGFBR3L, MYRFL, C1R, ASH2L, HAVCR1, GC, MMP12, NLRC4, JUN, OR2AK2, ATP6V1B2, NDUFA12, CENPH, LAD1, HPGD, SLC39A12, SLC19A3, RPTOR, NHERF1, ARFGEF2, ISL1, BAIAP2L1, HINT1,
SELENOM, COMMD10, BRS3, MLLT11, TNR, OR4L1, AKAP14, TBX19, SYCP2, FBXO48, DUOXA1, SERINC2, C1D, BAAT, RNF113A, OR2Y1, ABITRAM, INS, COL1A2, HSD17B10, SERPINB3, CRACD, CYB5R2, KHDC3L, PARM1,
F9, FMO3, ACOD1, OMA1, GUCY2F, SMIM22, MYL10, CLEC14A, RBBP9, RNF24, MYH10, HOXB4, SRMS, PCDHA4, PI15, TMEM63B, OR3A1, TAAR8, STK4, SACK1B, UCP2, SIGLEC1, CS, DEFB103B, OR13G1,
C1QBP, RGS20, KCTD14, SLC2A5, UBE2J1, DNAJB7, PMCH, CLEC12B, INSL5, RRP15, TLR3, TMEM225, PRMT3, PAX5, APMAP, UCMA, CMA1, TLCD4, TAFAZZIN, DEFB107A, KCNQ1, TTC33, RNF212B, MINDY4, FOLR2,
LIN9, PLEKHA1, OPTC, ZNF532, HMGB4, HRH4, PGK2, TRIM62, GMPS, TPD52L3, PCLO, OR5M1, NDUFB3, HYCC2, BTN2A2, FOXQ1, COL8A1, SLC5A7, CNIH3, PTH2, ITGA4, ZKSCAN4, NKAPL, TSPAN32, MID2,
MS4A10, AGTR2, ZFP92, MAGEB2, OPCML, PCSK1, OR5A2, ZNF763, OR10AD1, TXK, RBM11, DSG4, NR3C1, OR13C3, DTWD1, PAFAH2, HAO1, ZNF775, SARNP, PCLAF, SPINK6, ZBTB9, ACTN3, FLAD1, COPS3,
CD86, MAIP1, ALG9, CLSTN1, RXFP1, POU5F1, MYCN, TRIM26, SNTN, OR13H1, TARM1, PHF11, TPR, MDM4, IFITM10, ARHGAP25, MRPL35, CCDC142, UNCX, GPR87, POLR1B, SLITRK1, DNM1L, CREB3L3, NEDD4L,
DIPK1C, POLR2A, MYT1L, ALDH6A1, CEACAM21, RMI2, CLEC4F, MBOAT4, OLFML3, B3GNT6, DAO, PRSS16, AIPL1, CYB5R1, THBS2, FBF1, CAPN13, RAB3GAP1, OR8K1, CAPZA2, DOCK7, CHRNB4, TSACC, OTUD5, ABHD14B,
SLC7A7, ALOX5AP, SLC10A1, IQCF5, PLAAT3, LRRC37A2, DGKE, NTAN1, LOC112694756, RBM19, EFNB3, ZNRD2, PASD1, PARP10, RAB30, SLC13A2, COX7A1, ADAT3, LHX8, CENPO, SMIM18, CARD6, ALG1, VPS8, TAS2R7,
OR4C6, ASPRV1, WDR88, DPY30, FUT8, OR2L8, TEDDM1, SLC5A8, DNAH7, ADGRB3, VMO1, PCDHGA8, PSME4, PLXNA2, WASF1, CDC40, C6orf89, PIP5K1A, TMPRSS12, UPK3A, ANO8, ARHGDIB, PLD5, DBT, GPR174,
SCN7A, OXA1L, ANKRD1, IGSF11, SPPL2B, LSM7, NLRP3, ZNF44, FABP12, AMPD1, TMEM107, GRM3, RRAD, NKX3-1, KRT23, PWWP3B, SMYD3, GABRG1, HSPA9, MRGBP, RHOH, RFPL4B, FBXL16, TNKS2, SLC26A1,
NFATC3, OR5A1, ITGA2B, NARS2, COQ4, PEX26, AGBL4, PLAC9, GDAP1, CFAP206, OR2T8, VSIG2, DMAP1, ACTC1, NTN5, SLC14A1, RARRES2, LRP8, TPSB2, TVP23A, OAS3, SLC10A6, DOCK8, PHYHIP, SNORC,
MCHR1, VPS26B, DSCAM, EDA, LCE7A, BNIPL, MYOT, OR6C75, COPG1, ALPK3, ITGA7, C1S, ZFPM2, TPGS1, ADGRA2, TPH2, STK26, LRRC9, ACBD6, TAFA2, ALG13, DDX59-AS1, NLRP4, ZKSCAN1, MANBAL,
PHYHD1, SERPINB13, PPP1R14C, LTB4R2, CRTAM, MB, KIRREL1, CYP46A1, ADAMTS5, PMVK, GJA1, PHOX2A, SH2D1B, EIF4G3, SEC22B, MED21, EPHA3, GABRB3, LRG1, TRIM43B, TNFRSF8, MPZ, DSC3, LPA, TRPM8,
HJURP, DUOXA2, COL23A1, TTC23, PPP5C, SERPINF2, HSBP1L1, PROK1, ANGPTL7, CDHR4, TGFB2, NCK2, RTL8C, CLEC4D, CCR5, CERS1, SEMA5B, SYDE1, OR56A3, TOX4, DDX18, CMC4, FER1L5, FAM135B, GRM6,
GYS2, CPA1, RAB3B, SLC51A, OLR1, ETFBKMT, TMEM160, IL4, ADRB3, SMIM43, CDCA7L, POPDC3, SENP7, ARB2A, LNX1, WNT6, ZNF561, VNN1, DNAAF6, GUCA2A, DDIT4L, USP50, PPP3R2, SYNE2, TMEM263,
FBXO34, BRIP1, SLC26A9, BCL10, COX17, ZSCAN2, CPNE2, MDN1, DKC1, HMBS, PNLIPRP2, SCRN2, THOC2, KATNBL1, ODF1, P2RY10, HIF1A, TSGA13, TMEM123, CHURC1, CHURC1-FNTB, EIPR1, G2E3, RAG2, STAM,
PCDHA2, CLTRN, FAM177A1, IL21, KRT73, MCM8, IL5, TRMT6, SGO1, FLACC1, ZSWIM9, TCP11X1, KCNN3, AMER2, GTF3C3, BCO2, DR1, MAPK1IP1L, FSTL4, SPRED3, BPGM, CRK, ACSM3, TM4SF19, GPC5,
USHBP1, ZNF414, WDR20, PDCD2L, CHCHD1, RPL3L, TIMM10, HDX, TCN2, CDK2AP1, ATM, CACNG1, RNF5, TAAR5, MKNK2, LITAFD, PEMT, RBIS, AGXT2, RAD52, CATSPER3, AFM, ITGBL1, SYT7, PTPRZ1,
ALKBH1, ZNF185, SLIRP, F2RL3, PRDX4, FBXO39, STT3A, NME7, MUC4, MYG1, RALGAPB, TGIF2LY, TMEM33, PCDHGA12, ZNF839, JADE1, CP, CDH20, TOR1B, PTPN5, EYA1, OR8D2, OR6C74, HCFC1, ASB17,
KRT27, GALNT18, HSPE1, DHX34, TAOK3, IMMP2L, SLC25A18, CYP2R1, HEATR4, ETV3, NTAQ1, TASOR, HMCN1, LANCL2, UCHL3, GRM2, NRXN3, SHISA9, LOC124905743, IL18, COMMD1, MSRB1, PLP2, WDTC1, ARHGAP20,
BAG6, MKS1, SESN3, FOXD3, MAF, TSPAN6, GPX6, GPRC5D, STK40, RBP3, CLIC5, XYLB, HENMT1, DHDDS, ZNF385A, SF3B6, MS4A8, TCEAL8, SENP2, MED6, TMEM200C, DTD1, AGMAT, IFNE, ANGPT2,
LRATD2, RAPGEF1, RRAGA, PABPC3, MAN1A2, KCNV2, SPATA46, BMP3, SH3RF1, PCBP2, KIAA2013, CYP2J2, FAM181B, IL12RB2, CYB561A3, DTX2, GKN1, MED7, MEF2C, STEAP4, NFKB2, MUC19, ROPN1, HTR2A, SNX15,
IKZF3, DVL3, ETFRF1, DNAI7, SMIM20, TRIB2, CFP, SERPINB2, TRPV6, CENPQ, MMUT, NANOS2, SYSRN, SLC27A2, HSCB, RBM5, HBA2, DAND5, WDR25, WARS1, PTPRB, COPS2, DNAJC6, DCTPP1, IFIT1B,
ALG3, GPR22, SLC35F3, KCNAB3, SPTA1, SLC2A7, TEF, SDAD1, EIF4A3, TSPOAP1, PATE4, ASB12, TAFA1, RAB13, ANKDD1A, ARHGAP23, FIGN, TSPO2, GNA13, ACMSD, SDHAF3, ACSL5, TREML4, S100A11, CPSF4L,
SPIN4, IL12RB1, SCGB2A1, GAR1, PTPRC, EPB41L5, CTSF, NKX2-2, PATE3, HSF5, CXCL9, OPRL1, OR2T7, DNAJC22, AARD, OR4C5, ITGAE, NCAN, CAPN1, UHRF2, OTC, PGGT1B, GABRG2, SULF1, SLC7A9,
CCR3, WDR17, KLHDC3, ARL14, TRMO, RAP2B, OR10G6, OR1D2, OR4C46, PANK3, TSPYL5, CORT, TAS2R41, MYCBP2, NLRP6, AVEN, AHDC1, GIMAP5, GPM6B, RLBP1, ZG16, CCDC196, PDCL, FRS3, RAMAC,
BRD3, NKX3-2, EVC2, GIMAP8, LRRC61, UTP6, RASAL1, CXXC5, MAP9, OR6C1, TRIML2, G6PC1, WDR1, EMP1, FOXRED1, ZC3H12D, SLC16A13, ATAD5, OR52I1, SVIL, EFCAB13, GSTT4, COL9A1, VAMP2, SSTR4,
NRXN1, PCDHA6, RPS28, NDUFA7, PNPLA8, HOXD1, IGSF23, PMP2, CLCN1, USP21, PCDHB2, SPEM2, POGZ, CDH9, OR52B2, ATF3, EVX2, TRPV3, SEMA3C, DAPP1, ITGAX, ARID3B, CFAP95, SMIM10L1, RDH11,
SUPV3L1, RPS17, UFD1, PIAS2, GPNMB, UGT2A3, SLITRK3, PKD1L3, GPATCH2L, BMP5, RTN4, CDY2A, TMEM177, SMPDL3B, ALDOB, TRIM44, MROH2B, ARHGAP11A, RAB19, EID2B, PSMD4, ANKFY1, ADRA1A, PKP2, OR10A2,
POLR2C, SLC38A1, FZD6, AP2M1, PHF20, PDE6G, PRR15, SERPINE3, SEC62, MARCHF1, RAB6A, FGB, FAM227A, OR13D1, NAA35, GFM2, NSA2, CCN2, TRPV5, ZNF446, IP6K2, P2RY12, SYT4, FAM217A, CLXN,
CSN1S1, SWAP70, CUL7, MMGT1, FREM1, AZGP1, CCL27, PBXIP1, F11R, AMPD2, KBTBD7, PSMB11, CD5L, CIMAP3, LAGE3, C1QB, OR52B4, LEFTY1, BTG1, HECA, CD40LG, DMXL1, LGALS4, IL13RA2, FLG2,
TMTC4, RHAG, OR52E4, XRCC2, PEAR1, SLC4A1, CDKN3, HSPA8, FBN1, PAX6, GPR141, H2BC4, PKMYT1, RNF125, LRRC8C-DT, TYR, TBC1D20, PPP2R2A, OR5L1, SLIT3, TLX1, STK36, RNF25, SCRN3, CIRSR,
MOGAT2, PRICKLE3, TMEM72, LYAR, ZBTB49, RIMS3, SLCO4C1, TBC1D15, OR9Q1, OR51F2, PRPF4, CDC26, NKX6-1, ABCG5, GAPT, LAX1, KCNJ10, SLC35A4, POU1F1, RPLP1, PXMP2, TRAK1, TARBP2, ACOT9, PCDHGA1,
DRG2, ROBO4, PPM1N, CALU, TEX36, NBEAL1, HOXC9, NEBL, TMEM163, NFATC2IP, RORA, JARID2, MAGEL2, FTH1, LCE5A, PAGR1, ABCG2, CUBN, PIGR, RFTN2, TRIM5, RPE65, EPGN, TBCEL, SYN2,
ATP6AP1, TMEM88, HMGXB3, TEX28, GPN1, FAM167B, PPP1R14D, PHYHIPL, TEC, CNFN, OR5W2, AEBP1, MFGE8, RABEPK, NIPSNAP3A, RNPS1, RPL6, GRB7, POLR2D, CLPP, EDC3, PTDSS2, EPN2, PHYKPL, RCAN2,
MAB21L2, FAM161B, COQ6, TATDN2, PKD2L2, TSEN2, APOA2, APBA2, XCL1, KCNJ9, BMS1, MYF6, RPL35, COL4A5, PPP3R1, NRDC, TUBB, SCYL3, BHLHA9, CDON, CFAP68, USP9X, SLC25A38, FCGR1A, SRSF6,
PRSS55, LRRN2, ADCY8, SNCG, NEUROD4, E2F3, HJV, ZNF653, TRIM31, LRRN4CL, DIO2, UBA5, ACAD11, IFT43, DLGAP5, GOLGA8G, VDAC2, THEMIS2, CATSPERH, UQCC2, DGKZ, ADAMTS4, IL16, OXSM, WFIKKN2,
BCL11B, BCL11A, ACSL6, CARMIL2, HID1, IPO9, HPS1, ZNF319, OR6C6, MRPS30, UBR4, SLC25A14, FIZ1, ZNF524, RASL11B, RNF121, XNDC1N, DGKB, HSD17B4, CYP2E1, ZHX2, NCF2, TEX54, NEK8, TLCD1,
CSTF3, FSCB, LPCAT4, ZNF536, DISP1, KIAA1143, AKAP11, GCG, TH, VAMP4, SYTL5, OR1N1, SFSWAP, LRRC31, TRPC5, AGL, IL33, LARP4, CCDC180, RBMXL1, FERD3L, IGFL4, HDAC4, TXNL1, WDR7,
CHAF1B, SFTPD, GALNTL5, SLC12A5, EGFL6, KPNA2, LRIG3, DNMT3B, LHX3, GLMN, CCT3, PLAC1, GLTPD2, TRMU, FCRLA, ACOT4, MUC13, NAIF1, INO80B, MARS2, MYO5C, FBXL13, UBXN6, ARMC10, TADA3,
PALMD, TFCP2L1, EVI5, TNN, CACNA1C, TNFAIP1, IFT20, GDPD2, LPL, HYAL4, GZMA, SEMA6C, ATP6V1G2, CDH18, OR1S2, UPK3BL1, GPR183, TKTL2, USP14, PKN3, SRP54, WNT8B, CAMKMT, PREPL, KLF2,
MT4, PRSS36, CD93, DNAAF10, RND3, CXCL6, MATCAP2, ALDH1A1, CIMIP7, RFPL4AL1, ARHGEF7, SEPTIN12, SHFL, LOXL2, TCEANC, DDX24, OR4P4, OTOL1, OR1J1, ZPBP2, EFHC1, MYLK, FMO4, DNAJC25, EPHA2,
OR1J4, OR6Y1, HMBOX1, INTS9, CIDEB, KEL, SPATA4, ATP4A, MKLN1, AKAP8L, HAPLN1, CD109, MBNL1, WDR37, SLC4A7, M6PR, MIOX, CELA1, RNASE9, INTS4, DCUN1D1, TRIM16, CDKAL1, SMIM14, UBE2K,
COMMD7, ADH1B, IFIT2, RIT2, NHLH2, MOXD1, CDC14A, TAS2R16, SCAMP4, MASP2, GIMAP1, ATG4B, EPYC, MNAT1, EIF2S3B, RSPH3, SLC30A8, EPB41L2, CLIC1, SHC1, SF3B3, CCL20, CYP2S1, FAT2, RTN4RL2,
PNKD, ASB4, TAF1B, CNTN4, ACTR5, OR8B12, DECR1, TEX55, ARL2BP, REM2, FBXO17, NEDD9, SULT6B1, SPAM1, KLHL7, MAGEC3, FAM237A, TREX2, MED29, CSTF2T, PPP1R26, OXLD1, CCDC137, FAM20B, UQCRB,
PGLS, KRT32, OR8B8, ERG28, ODF2L, ASPDH, MYH3, MBLAC2, NTM, CATSPERE, SPATA9, MED22, LZTFL1, DDC, TTC39C, XIRP1, FMOD, TMEM217, TFE3, MPO, CABYR, GCA, GSK3A, BORCS6, INTS5,
MSANTD3, RNASE12, SLC19A1, CPQ, RNF103-CHMP3, SLC28A2, ZNF451, BRINP3, ZSCAN26, IFRD2, KRR1, IYD, TINAG, PRM2, TRIM32, LYPD8, TPM1, DERL2, MCRIP1, SLC2A2, CRTAC1, UNC45A, ALG10B, OR8J3, NR2F2,
RNF228, GPR68, COL6A3, ENTREP3, TRPC4, PCBD1, CCR2, RPL36AL, CSF2, LYL1, NME4, COL6A2, IL11, TMEM190, SCG5, SLC25A37, IL6, SYF2, USP11, ADAMTS14, CUTA, ZNF652, MAN2A1, RASSF2, PPP1R14A,
UBL7, CD46, PDZK1, CD160, MS4A14, CD38, NAGLU, MRPS34, GSTP1, HSPBP1, PARD3, UBXN8, GJD3, RNF19A, SFRP4, PLAGL1, PRLR, VWCE, UACA, GPR15, PGAP1, DEDD2, FTL, TWNK, MAP3K7,
LIPT1, TTC9B, ZNF444, PDSS2, IL18RAP, MALSU1, DNAAF3, CCDC78, CCKAR, TMEM50A, IL13, HEPH, PNMA6F, POLR2F, MBL2, EFCAB14, CCDC61, CTBS, U2AF1L4, OR9G4, USP48, ARFGEF1, RAB29, PHF24, KCNRG,
SPMIP10, NMU, GABRP, DSTYK, SIRT4, CLDN11, TSHZ2, NR1H3, ACP2, EDARADD, MAP4K5, CYSTM1, UBE2G1, ASPN, TOMM40L, CFAP65, OR5M3, RNASE6, TACR2, AICDA, H2AC4, SLC25A52, LMNB1, KRT10, FRAS1,
CALN1, OR4A47, ZC3H18, STRIT1, IFIT3, LIPE, GLOD5, TRAPPC8, NRM, DIAPH2, YDJC, HVCN1, DHRS7, CXCR2, PTPRK, TEPSIN, NDUFAF8, OR9G9, SLC16A4, FAM170A, GOLGB1, SH2D7, PELI3, SH3YL1, NDUFAB1,
SGO2, RGS11, SKAP1, AIFM2, SLC35F5, DEFB115, BLNK, PIGK, ACSBG1, UPF3B, OBP2B, TCF20, CDH13, OR51E1, TLR8, MKRN2OS, LRRC42, PLA2G4F, GAP43, IFT25, TAF7L, P2RX7, CAPNS2, SLC60A2, RAP1GAP2,
L3MBTL3, SEZ6, CNPY3, TM9SF2, DDX41, RARS2, ORC3, NES, RPL10L, BGN, PRR5, LRTM3, CTSK, TMPRSS5, ALDOC, OOSP1, HDAC3, NLRP5, RELL2, OR4D11, PHACTR1, SLC38A4, MYT1, FRRS1L, STN1,
TAMALIN, CD200, RGS8, ARL5C, DDOST, MRPS16, FHL5, ENG, SLC39A14, TIMELESS, ADAMTS8, NUBPL, MAK16, CHRM4, IFNL2, KLK11, MPZL2, PBX2, CLDN4, NIBAN2, CCDC17, TMEM275, PCDHGA4, BICRAL, HOXB2,
ITIH5, CIITA, TREX1, IQCN, STARD5, RPL19, SLC5A9, TBXAS1, RTP3, WFDC12, FGF22, H1-1, RMC1, RAD54B, FN1, AIFM3, OR2I1, GPANK1, DOK3, CCL8, UPRT, MECOM, SLC7A4, SHKBP1, FCGR2C,
WT1, XRCC6, HIF1AN, POU2F2, G6PC3, CLEC5A, CEL, LPIN3, OR5D18, BTC, TESC, EIF3K, LRRC8E, SEC22A, ARHGAP9, GUCY2C, BCAM, GREM2, FNDC9, CALHM1, NUMB, ZG16B, LMOD1, DIDO1, GDI2,
SRP9, SERPIND1, SH3RF2, AHCY, ARHGAP18, TRAIP, TCP11, POMGNT2, DCUN1D4, GSTM1, OTOF, C1QL3, KLRG1, KRT76, LRRD1, TAF5, HAPLN2, ODAM, TTBK1, HOMER1, SSBP2, YWHAE, SULT1E1, TRIB3, NELFCD,
WNT10B, TASL, TRAF7, CFAP44, EXD2, ZFP3, FXYD2, CHRNG, PTGS2, SORBS3, NCAPD3, SLC37A4, PI4KB, TCIM, DPM3, PKD1, IGFLR1, OSBPL11, YIPF6, FRG2C, OR51G2, CIROZ, NMD3, FBXW2, IRGC,
SHISA5, SPAG16, ODR4, OTUD7A, PHF8, METAP1, KRT85, ATP6V1G3, CRLF2, SPDYE21, ZNF346, GFRA4, PRRT1, MAGED2, GJB4, TRIT1, PCP2, SMIM23, GALNT17, ABHD1, COPZ1, CDH5, OR6X1, VWA1, PPTC7,
OR4C45, C8A, SLC28A3, CST3, CMKLR2, TMED9, ESS2, OR51T1, JTB, ZNHIT2, SERPINA9, METTL1, EEF1AKMT3, RCAN1, NEIL1, KRTCAP2, TRIM46, RNF123, IFT122, ABCB5, TMEM184C, EIF3B, RAD23A, SPACA5, DEPDC1B,
TACO1, SCN4B, PCK1, GPIHBP1, OR6A2, MTMR2, ACP5, ZFP1, LY6G6F, FNBP4, CD101, KRT33A, CREG1, OR11H7, PROC, NIPAL1, CLASP1, BCL2L13, MMP24, EXPH5, BCKDHA, NUTF2, EZR, LLGL1, PEX11G,
RPP40, GSTA5, PRPSAP2, PRSS58, NOC2L, DENND2D, ODAD2, CAV2, CHGB, KIF14, ACRV1, UBQLN1, CYBB, CCDC141, PRKAR1A, ROBO2, KCNK3, SYT12, TNNT2, RFX5, ACSS2, CA12, OXGR1, PHEX, ATOSA,
NAP1L3, RASL12, MSR1, GDPD3, PINK1, MDH1B, FASTKD2, DNAH2, PTK6, PRKCB, OR2K2, ADAMTSL2, SOAT2, MUC6, ZC3HC1, AP3S1, ZNF770, ADAM29, RAD21L1, MC3R, ZBTB45, OR2W1, KLHL6, PTCH2, HDGFL1,
CCT2, CATSPER4, FGFR1, OR4E1, TMC5, SLC29A2, CRBN, ANKS6, NLRC5, TRAF5, CIPC, PFKFB2, ADCYAP1R1, MIA3, HS3ST1, PAK1IP1, ELP3, KLF8, LRRC4B, TM7SF3, DEFB105B, PCDH11Y, ZCCHC7, HOXD10, PDGFC,
CTAGE9, SERPINA12, PRELID2, NOXA1, TMEM59, CDK10, ABCB4, LRFN2, ZC4H2, PROM2, ARHGAP32, TAGLN3, DEPDC7, ZNF77, DYNC1H1, IKBKG, FAM3A, PPP1R3A, SMIM31, ARL6, FAM89A, LALBA, BLM, XPNPEP1, DTD2,
S100A5, CDH26, LPCAT2, MS4A7, NEDD4, CYP21A2, COX5B, CTNND1, IRGQ, MFF, SLC9A9, UBASH3B, WDR13, ZNF366, ABCC6, SLC16A3, PTGDS, ENTHD1, IGFBP6, DUOX2, PPIL2, CELF3, GFOD1, DMXL2, EFHC2,
NKX6-3, UBE2V2, VSTM5, ELAC2, MOSMO, RIMS1, SVEP1, IFT172, ZNF558, MBD3L1, ABLIM2, ARRDC5, IGSF6, IL2RG, HEXB, GINS4, TMEM95, SOX10, FYB1, LSM5, MAB21L1, PAFAH1B2, OR6C70, ACTN2, DNPEP,
OR51V1, FSHB, CWC25, SCN2B, TMEM40, DHX29, MTREX, SEC61B, CERKL, NEUROD1, SPECC1, PEX10, CCNF, LAMA4, LRRC24, MMP7, SZT2, MED8, CYFIP1, CHIC1, GLIPR1, DEFB131B, PTRHD1, LKAAEAR1, TAS2R1,
VPS37C, MRPS27, PTCD2, LTBP1, SAMD12, ITPA, AKR1B10, ITGB7, ESM1, KLHDC2
